# mitochondrial electron transport, nadh to ubiquinone

Organism: Homo sapiens
Source: Harmonizome dataset GO Biological Process Annotations
Set type: biological process
Association: gene-biological process associations from curated gene annotations
Measurement: association by literature curation

The transfer of electrons from NADH to ubiquinone that occurs during oxidative phosphorylation, mediated by the multisubunit enzyme known as complex I. (Gene Ontology, GO_0006120)

Genes (45):
- NDUFA8 (NADH:ubiquinone oxidoreductase subunit A8)
- MT-ND3 (mitochondrially encoded NADH dehydrogenase 3)
- NDUFC1 (NADH:ubiquinone oxidoreductase subunit C1)
- NDUFB7 (NADH:ubiquinone oxidoreductase subunit B7)
- NDUFS8 (NADH:ubiquinone oxidoreductase core subunit S8)
- NDUFA6 (NADH:ubiquinone oxidoreductase subunit A6)
- COXFA4 (cytochrome c oxidase associated subunit FA4)
- NDUFB10 (NADH:ubiquinone oxidoreductase subunit B10)
- MT-ND5 (mitochondrially encoded NADH dehydrogenase 5)
- NDUFS2 (NADH:ubiquinone oxidoreductase core subunit S2)
- NDUFB6 (NADH:ubiquinone oxidoreductase subunit B6)
- NDUFB8 (NADH:ubiquinone oxidoreductase subunit B8)
- NDUFS7 (NADH:ubiquinone oxidoreductase core subunit S7)
- NDUFA2 (NADH:ubiquinone oxidoreductase subunit A2)
- MT-ND1 (mitochondrially encoded NADH dehydrogenase 1)
- NDUFA5 (NADH:ubiquinone oxidoreductase subunit A5)
- NDUFS1 (NADH:ubiquinone oxidoreductase core subunit S1)
- NDUFAF1 (NADH:ubiquinone oxidoreductase complex assembly factor 1)
- NDUFA7 (NADH:ubiquinone oxidoreductase subunit A7)
- NDUFA3 (NADH:ubiquinone oxidoreductase subunit A3)
- NDUFS4 (NADH:ubiquinone oxidoreductase subunit S4)
- NDUFAB1 (NADH:ubiquinone oxidoreductase subunit AB1)
- NDUFC2-KCTD14 (NDUFC2-KCTD14 readthrough)
- NDUFB1 (NADH:ubiquinone oxidoreductase subunit B1)
- BDNF (brain derived neurotrophic factor)
- NDUFV1 (NADH:ubiquinone oxidoreductase core subunit V1)
- NDUFA9 (NADH:ubiquinone oxidoreductase subunit A9)
- NDUFB4 (NADH:ubiquinone oxidoreductase subunit B4)
- MT-ND4 (mitochondrially encoded NADH dehydrogenase 4)
- NDUFS6 (NADH:ubiquinone oxidoreductase subunit S6)
- NDUFA10 (NADH:ubiquinone oxidoreductase subunit A10)
- NDUFB3 (NADH:ubiquinone oxidoreductase subunit B3)
- NDUFB5 (NADH:ubiquinone oxidoreductase subunit B5)
- NDUFB9 (NADH:ubiquinone oxidoreductase subunit B9)
- NDUFC2 (NADH:ubiquinone oxidoreductase subunit C2)
- NDUFV2 (NADH:ubiquinone oxidoreductase core subunit V2)
- NDUFV3 (NADH:ubiquinone oxidoreductase subunit V3)
- DLD (dihydrolipoamide dehydrogenase)
- NDUFA1 (NADH:ubiquinone oxidoreductase subunit A1)
- NDUFS5 (NADH:ubiquinone oxidoreductase subunit S5)
- COQ9 (coenzyme Q9)
- MT-ND4L (mitochondrially encoded NADH 4L dehydrogenase)
- MT-ND2 (mitochondrially encoded NADH dehydrogenase 2)
- NDUFS3 (NADH:ubiquinone oxidoreductase core subunit S3)
- NDUFB2 (NADH:ubiquinone oxidoreductase subunit B2)

Link: http://amigo.geneontology.org/amigo/term/GO:0006120
